# Diet

Organism: Homo sapiens
Source: Enrichr library PhenGenI Association 2021
Set type: genes mapped to variants associated with a trait
Resource: https://www.ncbi.nlm.nih.gov/gap/phegeni

Genes (18):
- IRAK1BP1 (interleukin 1 receptor associated kinase 1 binding protein 1)
- CSMD1 (CUB and Sushi multiple domains 1)
- ARMC10P1 (armadillo repeat containing 10 pseudogene 1)
- KCNQ1OT1 (KCNQ1 opposite strand/antisense transcript 1)
- RPS20P12 (ribosomal protein S20 pseudogene 12)
- ARL4C (ARF like GTPase 4C)
- CD82 (CD82 molecule)
- MIR7160 (microRNA 7160)
- UNGP1 (uracil-DNA glycosylase pseudogene 1)
- RPL5P7 (ribosomal protein L5 pseudogene 7)
- HNRNPA1L3 (heterogeneous nuclear ribonucleoprotein A1 like 3)
- ARSJ (arylsulfatase family member J)
- WDR82P1 (WD repeat domain 82 pseudogene 1)
- APOH (apolipoprotein H)
- KCNQ1 (potassium voltage-gated channel subfamily Q member 1)
- MEI4 (meiotic double-stranded break formation protein 4)
- ALX4 (ALX homeobox 4)
- CDCA7 (cell division cycle associated 7)
